Gene set: PMC7140344 F1
Species: Homo sapiens
Database: Enrichr library PFOCR Pathways 2023
Study: PMC7140344
Set type: genes read from a pathway figure of a published paper
Resource: https://pfocr.wikipathways.org/

Genes (9):
CAT, MTOR, IRS1, SIRT3, SYK, PINK1, BAX, HIF1A, MST1
